Organism: Mus musculus
Source: Alliance of Genome Resources curated wild-type expression
Aspect: anatomical structure
Further genes annotated only to more specific terms: 1137

Genes expressed here (3):
- Sox7 (SRY (sex determining region Y)-box 7): (TS23, RNA in situ)
- Sparc (secreted acidic cysteine rich glycoprotein): (TS23, RNA in situ)
- Tmem100 (transmembrane protein 100): (TS21, RNA in situ) PMID:21491542; (TS20, RNA in situ) PMID:21491542

Structure: developing vasculature of urinary system
Identifier: EMAPA:31579
Parent terms: part of urinary system
Child terms with annotated genes: developing vasculature of metanephros (23); renal vasculature (1135); ureteral vasculature (14); developing vasculature of urogenital sinus (1); developing vasculature of primitive bladder (6)
